GO term: positive regulation of fat cell differentiation
Species: Homo sapiens
Database: Gene Ontology annotations
Description: Any process that activates or increases the frequency, rate or extent of adipocyte differentiation.
Identifier: GO:0045600
Synonyms: positive regulation of adipocyte cell differentiation; positive regulation of adipocyte differentiation; up regulation of fat cell differentiation; up-regulation of fat cell differentiation; upregulation of fat cell differentiation
Parent terms: is a positive regulation of cell differentiation; is a regulation of fat cell differentiation
Regulates: positively regulates fat cell differentiation
Child terms with annotated genes: positive regulation of brown fat cell differentiation (17)
Aspect: biological process
Evidence codes: IBA biological aspect of ancestor; IDA direct assay; IEA electronic annotation; IGI genetic interaction; IMP mutant phenotype; ISS sequence or structural similarity; NAS non-traceable author statement

Genes annotated directly (25):
- LMO3 (LIM domain only 3): involved in, IMP PMID:23823477
- MIR106A (microRNA 106a): acts upstream of or within, IDA (occurs in mesenchymal stem cell of adipose tissue) PMID:23399447
- AXIN2 (axin 2): involved in, IEA
- ID2 (inhibitor of DNA binding 2): acts upstream of or within, ISS (occurs in white adipose tissue)
- FRZB (frizzled related protein): acts upstream of or within, IDA PMID:12055200
- PPARD (peroxisome proliferator activated receptor delta): involved in, NAS PMID:10991946
- PPARG (peroxisome proliferator activated receptor gamma): involved in, ISS (occurs in mesenchymal stem cell of the bone marrow) PMID:27910957
- SYAP1 (synapse associated protein 1): involved in, IMP PMID:23300339; IBA; IEA
- ZBTB16 (zinc finger and BTB domain containing 16): involved in, IMP PMID:21547890
- MIR29B1 (microRNA 29b-1): involved in, IMP PMID:27030318
- SFRP2 (secreted frizzled related protein 2): acts upstream of or within, IDA PMID:12055200
- AAMDC (adipogenesis associated Mth938 domain containing): involved in, IBA
- WDFY2 (WD repeat and FYVE domain containing 2): involved in, IMP PMID:18388859; IBA; IEA
- MIR17 (microRNA 17): acts upstream of or within, IGI with BMP2 (occurs in mesenchymal stem cell of adipose tissue) PMID:23399447
- ADIRF (adipogenesis regulatory factor): involved in, IDA PMID:23239344; IEA; IBA
- AKT1 (AKT serine/threonine kinase 1): involved in, IMP PMID:8940145
- ZC3H12A (zinc finger CCCH-type containing 12A): involved in, IDA PMID:22739135; IEA
- SH3PXD2B (SH3 and PX domains 2B): involved in, IEA
- LRP5 (LDL receptor related protein 5): involved in, IMP PMID:17680723
- ASXL2 (ASXL transcriptional regulator 2): involved in, IDA PMID:21047783
- SULT1E1 (sulfotransferase family 1E member 1): involved in, IMP PMID:24567372
- SFRP1 (secreted frizzled related protein 1): acts upstream of or within, IDA PMID:12055200 | involved in, IDA (occurs in orbital region) PMID:15886250
- MIR21 (microRNA 21): involved in, IDA PMID:19816956; IDA PMID:23239100
- ADIG (adipogenin): involved in, ISS PMID:15567149
- LPL (lipoprotein lipase): involved in, IMP PMID:29794473; IMP (part of positive regulation of adipose tissue development; occurs in mesenchymal stem cell of adipose tissue) PMID:31769250

Genes annotated directly: involved in, ISS (6):
- CARM1 (coactivator associated arginine methyltransferase 1)
- CREBL2 (cAMP responsive element binding protein like 2)
- XBP1 (X-box binding protein 1)
- ZNF385A (zinc finger protein 385A)
- BMP2 (bone morphogenetic protein 2)
- TRPM4 (transient receptor potential cation channel subfamily M member 4)

Genes annotated directly: involved in, ISS; IEA (12):
- CDS1 (CDP-diacylglycerol synthase 1)
- CEBPB (CCAAT enhancer binding protein beta)
- CMKLR1 (chemerin chemokine-like receptor 1)
- CREB1 (cAMP responsive element binding protein 1)
- GDF3 (growth differentiation factor 3)
- MEDAG (mesenteric estrogen dependent adipogenesis)
- NOCT (nocturnin)
- RARRES2 (retinoic acid receptor responder 2)
- SIRT6 (sirtuin 6)
- TMEM64 (transmembrane protein 64)
- ZFP36 (ZFP36 zinc finger CCCH-type)
- ZFP36L1 (ZFP36 like 1 zinc finger CCCH-type)

Further genes annotated to more specific terms (17):
- BMP7 (bone morphogenetic protein 7)
- CBX4 (chromobox 4)
- FFAR4 (free fatty acid receptor 4)
- FNDC5 (fibronectin type III domain containing 5)
- HNRNPU (heterogeneous nuclear ribonucleoprotein U)
- INS (insulin)
- METRNL (meteorin like, glial cell differentiation regulator)
- NAPEPLD (N-acyl phosphatidylethanolamine phospholipase D)
- OVOL2 (ovo like zinc finger 2)
- PIM1 (Pim-1 proto-oncogene, serine/threonine kinase)
- PTGS2 (prostaglandin-endoperoxide synthase 2)
- RREB1 (ras responsive element binding protein 1)
- SIX1 (SIX homeobox 1)
- SOX13 (SRY-box transcription factor 13)
- TFE3 (transcription factor binding to IGHM enhancer 3)
- VSTM2A (V-set and transmembrane domain containing 2A)
- ZBTB7B (zinc finger and BTB domain containing 7B)
